Gene set: PMC5145800 F1
Species: Homo sapiens
Database: Enrichr library PFOCR Pathways 2023
Study: PMC5145800
Set type: genes read from a pathway figure of a published paper
Resource: https://pfocr.wikipathways.org/

Genes (10):
- CUL3 (cullin 3)
- MAF (MAF bZIP transcription factor)
- GCLC (glutamate-cysteine ligase catalytic subunit)
- CAT (catalase)
- GSR (glutathione-disulfide reductase)
- GGT1 (gamma-glutamyltransferase 1)
- TXN (thioredoxin)
- KEAP1 (kelch like ECH associated protein 1)
- GCLM (glutamate-cysteine ligase modifier subunit)
- GCK (glucokinase)
